Organism: Homo sapiens
Source: Enrichr library BioPlex 2017
Set type: proteins that physically interact with the named protein or belong to its complex
Resource: http://bioplex.hms.harvard.edu/

Genes (16):
B3GNT2, DEFA1, DLK2, EGFL6, FCGRT, GINM1, LRPAP1, MGAT4C, PRG2, PRG3, TAFA3, TYW3, UST, WNT7A, ZFP41, ZNF408

Gene set: LDLR
